# pericyte cell migration

Organism: Danio rerio
Source: Gene Ontology annotations
Aspect: biological process
Evidence codes: IMP mutant phenotype

The orderly movement of a pericyte cell from one site to another.

Genes annotated directly (1):
- piezo1 (piezo type mechanosensitive ion channel component 1 (Er blood group)): acts upstream of or within, IMP PMID:38175750

Identifier: GO:1905351
Parent terms: is a cell migration
